Organism: Homo sapiens
Source: Harmonizome dataset TargetScan Predicted Conserved microRNA Targets
Set type: microRNA
Association: target gene-microRNA associations predicted using conserved miRNA seed sequences
Measurement: association by computational motif search

Genes (328):
TASOR2, RFX7, DENR, MYH9, ZNF664, MED13L, PTBP3, HPS5, NTF3, STAG2, SGIP1, TM9SF3, STXBP4, PPM1B, DENND1B, EIF2B5, RABIF, KCTD15, UBE2E1, HNRNPH1, LRP1B, CDC42BPA, PTGER2, BNC2, PIK3R3,
MFSD6, ERCC8, MYH10, TMCC1, CRISPLD1, KLHL14, KRI1, RAB11FIP2, UBE2L3, UPF2, RASSF8, RPRD1A, RBFOX1, FOXJ3, TGFBR1, LMNA, GPCPD1, ITGAV, ZFR, PTPRD, ZRANB1, GRPEL2, RBSN, ZYG11B, MYBL1,
IFT81, TLE4, MXD1, SETD6, PLCXD3, ANK3, ZNF217, TBC1D2B, KLF13, FECH, ITGA6, PRKG1, PTCHD1, ASPH, CCND2, RORB, ELMOD2, TOB1, USF3, BRWD3, CECR2, CADPS, ACSL3, HECTD1, ADAMTS17,
TMEM170B, E2F3, NUP153, FAM161A, C9orf72, NFAT5, ANKRD44, SPOCK1, ABCG4, RICTOR, AEBP2, FXR2, PRPF40A, YOD1, LRRC8C, UBE2D2, CKAP4, SEL1L3, PCNX1, SORCS3, GCA, SYNJ1, NR2C2, NCOR1, DNAJC6,
KIT, SLC6A1, DHX15, TLE1, KLF9, SEMA5A, BCLAF3, KMT2E, TAFA5, REEP3, HS3ST1, HELZ, EYA3, SCD, TMEM192, WAPL, SIX3, GJB1, NAB2, UBR3, ETV5, RAB40C, LHX6, ADAMTSL3, GDNF,
NRG1, TET3, TLL2, AGFG1, IER5, LIN7B, SP3, ZKSCAN1, NPTN, SHISAL1, ORMDL3, PALM2AKAP2, PMPCB, ERRFI1, ARHGEF7, TBX21, EGR3, PLAG1, CUL3, RUNX3, PTEN, NETO1, SRSF11, SEC62, DPP8,
FNBP1L, PAX6, FUBP1, GJC1, APC, PCDH17, AGO2, TCF7L2, PAFAH1B1, FLRT2, CLDN7, C1GALT1, SNX13, HNRNPA3, ACVR1C, RIMS3, ZFHX4, TAOK1, JKAMP, ARL8A, PTCH1, PPP2CA, ANO1, CSMD2, SPRY2,
TMEM184A, ELAVL2, SOX1, RNF169, IQCJ-SCHIP1, TFB1M, YPEL2, SCHIP1, VCP, WIPF1, TCOF1, EGLN1, PPP2R5E, N4BP2, CD47, FZD3, AP4E1, HMBOX1, SIRAL1, IPO7, KDM7A, PUM2, NKTR, ARHGEF3, INTS9,
CHD7, ARX, BDNF, SOX2, NTM, TANC2, LRRTM3, RTN3, IQSEC1, ZNF507, DESI2, UBE2W, CDH2, KLF3, FOXK1, AFF2, FOXO3, MTDH, TNFSF8, RBM12, RBFOX2, TMEM161B, SNRK, PLS3, CACUL1,
ADCY3, TFAP2A, SNX9, ARHGEF17, FXR1, KIF5C, KAT7, MED26, CCNJ, RORA, FAM76B, RNMT, PTPRO, DIXDC1, RPS6KA3, TEAD1, RAB7A, HCFC2, ATP1B1, ATXN7L1, CXCR5, OLA1, BAZ2B, QKI, FCHSD2,
ICOS, SIPA1L2, DACH1, CASZ1, HMGB1, AXIN2, MAP2, MAPRE1, OPTN, UBQLN2, ZBTB10, RAB14, NALF1, GLG1, NANOS1, AAK1, ARNT, RDH10, JDP2, MIER1, TENM3, ZEB2, IKZF2, GRIA2, LNX2,
FIGN, TMEM33, SDC1, NEGR1, TMEM135, KIAA0232, TRPS1, WAC, ELAVL1, TSHZ3, BACH2, MYCL, CEP41, RASGRF1, SPAST, EFNB2, ANK1, MID1, PRKCA, CAMK2D, CADM2, BCL11A, MYNN, HLF, PPFIBP1,
PRTG, SRSF1, ZBTB38, ZIC1, NUDT4, CTDSPL2, TOM1L2, ZNF148, FRS2, PLEKHM3, ESRRG, AKT3, YAF2, BCL11B, RAB3B, RUNX1T1, ATXN1L, FNDC3B, ATRN, ZC3H12C, PELI2, LIN7C, GSK3B, TAB3, BCL2,
GXYLT1, ATP2B2, ARHGAP26

Gene list: hsa-miR-1183
microRNA 1183. microRNAs (miRNAs) are short (20-24 nt) non-coding RNAs that are involved in post-transcriptional regulation of gene expression in multicellular organisms by affecting both the stability and translation of mRNAs. miRNAs are transcribed by RNA polymerase II as part of capped and polyadenylated primary transcripts (pri-miRNAs) that can be either protein-coding or non-coding. The primary transcript is cleaved by the Drosha ribonuclease III enzyme to produce an approximately 70-nt stem-loop precursor miRNA (pre-miRNA), which is further cleaved by the cytoplasmic Dicer ribonuclease to generate the mature miRNA and antisense miRNA star (miRNA*) products. The mature miRNA is incorporated into a RNA-induced silencing complex (RISC), which recognizes target mRNAs through imperfect base pairing with the miRNA and most commonly results in translational inhibition or destabilization of the target mRNA. The RefSeq represents the predicted microRNA stem-loop. [provided by RefSeq, Sep 2009] (NCBI Entrez Gene Database, 100302122)
Link: http://www.targetscan.org/cgi-bin/targetscan/vert_70/targetscan.cgi?mirg=hsa-miR-1183
